# Becker muscular dystrophy

Organism: Drosophila melanogaster
Source: Alliance of Genome Resources disease annotations
Evidence codes: IEA electronic annotation

A muscular dystrophy that involves slowly worsening muscle weakness of the legs and pelvis, and has material basis in X-linked recessive inheritance of mutation in the dystrophin gene on chromosome Xp21.

Associated genes (1):
- Dys (Dystrophin): implicated via orthology, IEA based on DMD (Hsa), Dmd (Mmu)

Identifier: DOID:9883
Synonyms: Becker's muscular dystrophy; benign congenital myopathy; benign pseudohypertrophic muscular dystrophy; BMD; muscular dystrophy, Becker type; pseudohypertrophic progressive muscular dystrophy, Becker type
Parent terms: is a muscular dystrophy
